GO term: protein localization to ciliary membrane
Species: Rattus norvegicus
Database: Gene Ontology annotations
Description: A process in which a protein is transported to, or maintained in, a location within a ciliary membrane.
Identifier: GO:1903441
Synonyms: protein localisation in ciliary membrane; protein localisation to ciliary membrane; protein localization in ciliary membrane
Parent terms: is a protein localization to cilium; is a protein localization to membrane; is a protein localization to cell periphery
Child terms with annotated genes: receptor localization to non-motile cilium (5)
Aspect: biological process
Evidence codes: IEA electronic annotation; ISO sequence orthology; ISS sequence or structural similarity

Genes annotated directly (3):
- Rabep1 (rabaptin, RAB GTPase binding effector protein 1): involved in, ISS; ISO
- Arl3 (ARF like GTPase 3): involved in, ISS; ISO
- Bloc1s6 (biogenesis of lysosomal organelles complex 1 subunit 6): involved in, IEA

Genes annotated directly: involved in, IEA; ISO (4):
Gga1, Wdr19, Trip11, Ift20

Genes annotated directly: involved in, ISO (4):
Dtnbp1, Exoc4, Exoc7, Rab29

Further genes annotated to more specific terms (5):
Arl13a Arl13b Bbip1 Ift80 Tub
